Set: regulation of Rho protein signal transduction (GO:0035023)
Species: Danio rerio
Database: FishEnrichr library GO Biological Process 2018
Set type: genes annotated to a Gene Ontology biological process

Genes (38):
gpr18 LOC100329768 f2r akap12b tm4sf21b gpr17 f2rl1.1 eps8l1b lpar4 si:dkey-163m14 lpar6b eps8a inf2 si:dkey-96n2 abraa si:ch211-132e22 gpr65 lpar5b rhoab p2ry8 LOC101882856 eps8l3b gpr35 ripor2 gpr55a
gpr184 abrab lpar6a eps8l3a gpr20 LOC100333265 gpr174 si:dkey-29b11 gpr4 p2ry10 si:ch211-132p1 f2r2.1 kctd13
